Compounds and their targets, Probes & Drugs
Organism: Homo sapiens

PD226483: POLB (biochemical pActivity 4.05); MAPT (biochemical pActivity 5.03); LMNA (biochemical pActivity 5.6)
PD232567: POLB (biochemical pActivity 4.05); MAPT (biochemical pActivity 6.8)
PD233330: POLB (biochemical pActivity 4.05); TGR (biochemical pActivity 4.05); GRM5 (cellular pActivity 6.44)
PD232835: POLB (biochemical pActivity 4.05); TP53 (biochemical pActivity 5.2)
WAY-278386: POLB (biochemical pActivity 4.05); TP53 (biochemical pActivity 6.7)
PD226153: POLB (biochemical pActivity 4.05); TP53 (biochemical pActivity 7.5)
PD233713: POLB (biochemical pActivity 4.05); TP53 (biochemical pActivity 7.7)
WAY-309094: POLB (biochemical pActivity 4.05); TSHR (biochemical pActivity 5.9)
PD231357: POLB (biochemical pActivity 4.1)
PD231740: POLB (biochemical pActivity 4.1)
PD233285: POLB (biochemical pActivity 4.1)
WAY-351103: POLB (biochemical pActivity 4.1); FTL (biochemical pActivity 4.55)
PD229904: POLB (biochemical pActivity 4.1); FTL (biochemical pActivity 4.8)
PD227596: POLB (biochemical pActivity 4.1); LMNA (biochemical pActivity 5.0)
PD229317: POLB (biochemical pActivity 4.1); MAPT (biochemical pActivity 4.4)
WAY-646958: POLB (biochemical pActivity 4.1); MAPT (biochemical pActivity 4.45); ALDH1A1 (biochemical pActivity 4.5)
MESTANOLONE: POLB (biochemical pActivity 4.1); SHBG (biochemical pActivity 8.81); MAPK1 (biochemical pActivity 5.45)
PD227112: POLB (biochemical pActivity 4.1); TP53 (biochemical pActivity 6.1)
ML344 Analog: POLB (biochemical pActivity 4.15)
PD230908: POLB (biochemical pActivity 4.15); LMNA (biochemical pActivity 5.3); TP53 (biochemical pActivity 5.4)
PD227866: POLB (biochemical pActivity 4.15); RORC (biochemical pActivity 4.45)
PD227555: POLB (biochemical pActivity 4.15); TGR (biochemical pActivity 4.45)
WAY-313097: POLB (biochemical pActivity 4.2); AMPC (biochemical pActivity 4.05)
PD233100: POLB (biochemical pActivity 4.25)
PD233990: POLB (biochemical pActivity 4.25)
PD231038: POLB (biochemical pActivity 4.25); AMPC (biochemical pActivity 5.4)
PD228015: POLB (biochemical pActivity 4.25); MAPT (biochemical pActivity 6.0)
PD232268: POLB (biochemical pActivity 4.25); TGR (biochemical pActivity 6.5); MAPT (biochemical pActivity 4.8)
STIGMASTEROL: POLB (biochemical pActivity 4.29)
PD226011: POLB (biochemical pActivity 4.3)
PD226023: POLB (biochemical pActivity 4.3)
PD227293: POLB (biochemical pActivity 4.3)
PD226670: POLB (biochemical pActivity 4.3); MAPT (biochemical pActivity 5.8); LMNA (biochemical pActivity 8.35)
WYE-175779: POLB (biochemical pActivity 4.35)
PD227947: POLB (biochemical pActivity 4.35)
PD228805: POLB (biochemical pActivity 4.35)
PD228806: POLB (biochemical pActivity 4.35)
PD231137: POLB (biochemical pActivity 4.35)
PD230866: POLB (biochemical pActivity 4.35); ALDH1A1 (biochemical pActivity 4.6)
PD086038: POLB (biochemical pActivity 4.35); KMT2A (biochemical pActivity 4.4); MEN1 (biochemical pActivity 4.4)
